Disease: Ehlers-Danlos syndrome, musculocontractural type 1
Species: Homo sapiens
Database: GenCC gene-disease validity submissions
Identifier: MONDO:0020681

Genes (1):
- CHST14 (carbohydrate sulfotransferase 14): definitive (autosomal recessive, Ambry Genetics); strong (autosomal recessive, Genomics England PanelApp); strong (autosomal recessive, Labcorp Genetics (formerly Invitae)) PMID:11666007 PMID:20533528; definitive (autosomal recessive, G2P) PMID:20004762 PMID:20533528; 1 more
